Relations of Homo sapiens DIP2B in MSigDB transcription factor motif sets, through Pathway Commons

DIP2B has its expression controlled by ARNT; ATP12A; CDC5L; CRX; MAX; MEF2A; MEIS1; MYC; NR1H4; POU2F1; SP1; SREBF1; SRY; STAT1; STAT5A; STAT6; VSX1.